Organism: Danio rerio
Source: FishEnrichr library Phenotype GeneRIF
Set type: genes linked to the term through PubMed papers that mention both

Genes (11):
aqp8a.1 spaw scube3 klf8 rbm24a her1 her7 myo18ab nr2f1a myo18aa rbm24b

Set: somite 8
